Organism: Rattus norvegicus
Source: NCI-Nature Pathway Interaction Database, Enrichment Map gene sets
Note: members projected from human orthologs

Genes (39):
- Pik3r1 (phosphoinositide-3-kinase regulatory subunit 1)
- Akt1 (AKT serine/threonine kinase 1)
- Mapk11 (mitogen-activated protein kinase 11)
- Gna11 (G protein subunit alpha 11)
- Gnaq (G protein subunit alpha q)
- Esr2 (estrogen receptor 2)
- Plcb2 (phospholipase C, beta 2)
- Nras (NRAS proto-oncogene, GTPase)
- Hbegf (heparin-binding EGF-like growth factor)
- Shc1 (SHC adaptor protein 1)
- Gnai3 (G protein subunit alpha i3)
- Kras (KRAS proto-oncogene, GTPase)
- Gnaz (G protein subunit alpha z)
- Gna13 (G protein subunit alpha 13)
- Gnal (G protein subunit alpha L)
- Mmp9 (matrix metallopeptidase 9)
- Hras (HRas proto-oncogene, GTPase)
- Gnai2 (G protein subunit alpha i2)
- Plcb3 (phospholipase C beta 3)
- Gnb1 (G protein subunit beta 1)
- Rhoa (ras homolog family member A)
- Grb2 (growth factor receptor bound protein 2)
- Esr1 (estrogen receptor 1)
- Strn (striatin)
- Mmp2 (matrix metallopeptidase 2)
- Gnao1 (G protein subunit alpha o1)
- Sos1 (SOS Ras/Rac guanine nucleotide exchange factor 1)
- Igf1r (insulin-like growth factor 1 receptor)
- Plcb1 (phospholipase C beta 1)
- Gna15 (G protein subunit alpha 15)
- Nos3 (nitric oxide synthase 3)
- Bcar1 (BCAR1 scaffold protein, Cas family member)
- Gna14 (G protein subunit alpha 14)
- Igf1 (insulin-like growth factor 1)
- Gnai1 (G protein subunit alpha i1)
- Msn (moesin)
- Src (SRC proto-oncogene, non-receptor tyrosine kinase)
- Pelp1 (proline, glutamate and leucine rich protein 1)
- Rock2 (Rho-associated coiled-coil containing protein kinase 2)

Pathway: Plasma membrane estrogen receptor signaling
